Organism: Homo sapiens
Source: miEAA, NPInter mature

microRNAs (164):
hsa-miR-192-3p, hsa-miR-409-3p, hsa-miR-514a-3p, hsa-miR-302d-3p, hsa-miR-2276-3p, hsa-miR-520c-3p, hsa-miR-520a-3p, hsa-miR-5590-3p, hsa-miR-153-3p, hsa-miR-548b-3p, hsa-miR-324-3p, hsa-miR-548d-3p, hsa-miR-649, hsa-miR-1323, hsa-miR-187-3p, hsa-miR-4282, hsa-miR-524-3p, hsa-miR-548k, hsa-miR-141-3p, hsa-miR-520d-3p, hsa-miR-548x-3p, hsa-miR-19a-3p, hsa-miR-4257, hsa-miR-485-3p, hsa-miR-1238-3p,
hsa-miR-154-3p, hsa-miR-548g-3p, hsa-miR-548a-5p, hsa-miR-494-3p, hsa-miR-548i, hsa-miR-3163, hsa-miR-301b-3p, hsa-miR-548l, hsa-miR-493-3p, hsa-miR-514b-3p, hsa-miR-26a-2-3p, hsa-miR-152-3p, hsa-miR-466, hsa-miR-382-3p, hsa-miR-371a-3p, hsa-miR-138-2-3p, hsa-miR-103b, hsa-miR-519b-3p, hsa-miR-519c-3p, hsa-miR-486-3p, hsa-miR-300, hsa-miR-126-3p, hsa-miR-520g-3p, hsa-miR-33a-3p, hsa-miR-1205,
hsa-miR-124-3p, hsa-miR-548n, hsa-miR-506-3p, hsa-miR-374b-3p, hsa-miR-1183, hsa-miR-548c-3p, hsa-miR-125b-1-3p, hsa-miR-548u, hsa-miR-888-3p, hsa-miR-4261, hsa-miR-19b-1-5p, hsa-miR-26a-1-3p, hsa-miR-1278, hsa-miR-342-3p, hsa-miR-125a-3p, hsa-miR-1252-5p, hsa-miR-372-3p, hsa-miR-3151-5p, hsa-miR-203a-3p, hsa-miR-335-3p, hsa-miR-1264, hsa-miR-548t-5p, hsa-miR-1825, hsa-miR-616-3p, hsa-miR-518c-3p,
hsa-miR-569, hsa-miR-155-3p, hsa-miR-570-3p, hsa-miR-556-3p, hsa-miR-4319, hsa-miR-520e-3p, hsa-miR-3133, hsa-miR-3138, hsa-miR-148b-3p, hsa-miR-3143, hsa-miR-507, hsa-miR-4272, hsa-miR-1827, hsa-miR-448, hsa-miR-381-3p, hsa-miR-301a-3p, hsa-miR-1284, hsa-miR-19b-2-5p, hsa-miR-520b-3p, hsa-miR-4328, hsa-miR-186-3p, hsa-miR-1283, hsa-miR-586, hsa-miR-548o-3p, hsa-miR-4295,
hsa-miR-302c-3p, hsa-miR-670-3p, hsa-miR-9-3p, hsa-miR-875-3p, hsa-miR-3666, hsa-miR-1910-5p, hsa-miR-4276, hsa-miR-200a-3p, hsa-miR-4326, hsa-miR-302e, hsa-miR-4269, hsa-miR-340-3p, hsa-miR-3065-3p, hsa-miR-148a-3p, hsa-miR-591, hsa-miR-129-2-3p, hsa-miR-130a-3p, hsa-miR-3148, hsa-miR-142-3p, hsa-miR-513a-3p, hsa-miR-1207-3p, hsa-miR-376c-3p, hsa-miR-548v, hsa-miR-130b-3p, hsa-miR-548j-5p,
hsa-miR-221-3p, hsa-miR-515-3p, hsa-miR-607, hsa-miR-222-3p, hsa-miR-487a-3p, hsa-miR-219a-1-3p, hsa-miR-3146, hsa-miR-374a-3p, hsa-miR-143-3p, hsa-miR-635, hsa-miR-10a-3p, hsa-miR-454-3p, hsa-miR-100-3p, hsa-miR-302b-3p, hsa-miR-495-3p, hsa-miR-205-3p, hsa-miR-559, hsa-miR-4260, hsa-miR-891b, hsa-miR-491-3p, hsa-miR-520h, hsa-miR-548h-5p, hsa-miR-10b-3p, hsa-miR-302a-3p, hsa-miR-330-3p,
hsa-miR-561-3p, hsa-miR-519e-3p, hsa-miR-1263, hsa-miR-200b-3p, hsa-miR-429, hsa-miR-513b-5p, hsa-miR-519a-3p, hsa-miR-548w, hsa-miR-942-5p, hsa-miR-373-3p, hsa-miR-200c-3p, hsa-miR-760, hsa-miR-802, hsa-miR-3159

microRNA set: FMR1
